Set: YH-13
Species: Homo sapiens
Database: Harmonizome dataset COSMIC Cell Line Gene CNV Profiles
Set type: cell line
Association: gene-cell line associations by copy number variation of gene across cell lines
Measurement: copy number variation by microarray

High copy number (4):
- KRTAP9-7 (keratin associated protein 9-7)
- HLA-DRB1 (major histocompatibility complex, class II, DR beta 1)
- HLA-DRB6 (major histocompatibility complex, class II, DR beta 6 (pseudogene))
- HLA-DRB5 (major histocompatibility complex, class II, DR beta 5)

Low copy number (5):
OR52N5, ELAVL2, OR52N1, IFNA1, IFNE
